Organism: Homo sapiens
Source: miEAA, miRTarBase mature

microRNAs (21):
hsa-miR-1914-3p, hsa-miR-297, hsa-miR-3184-5p, hsa-miR-3185, hsa-miR-423-5p, hsa-miR-4271, hsa-miR-4455, hsa-miR-4645-3p, hsa-miR-4725-3p, hsa-miR-4783-5p, hsa-miR-511-3p, hsa-miR-5194, hsa-miR-542-3p, hsa-miR-567, hsa-miR-574-5p, hsa-miR-6734-5p, hsa-miR-6738-5p, hsa-miR-6780b-5p, hsa-miR-6783-5p, hsa-miR-6867-5p, hsa-miR-933

microRNA set: TLR5
